elastin catabolic process
Canis lupus familiaris, Gene Ontology annotations

The chemical reactions and pathways resulting in the breakdown of elastin. Elastin is a glycoprotein which is randomly coiled and crosslinked to form elastic fibers that are found in connective tissue.

Identifier: GO:0060309
Synonyms: elastin breakdown; elastin catabolism; elastin degradation
Parent terms: is a glycoprotein catabolic process; is a elastin metabolic process
Aspect: biological process
Evidence codes: ISS sequence or structural similarity

Genes annotated directly (1):
- CTSV (cathepsin V): involved in, ISS
